# Carcinoma oral

Organism: Homo sapiens
Source: miEAA, MNDR precursor

microRNAs (421):
hsa-mir-139, hsa-mir-299, hsa-mir-3186, hsa-mir-454, hsa-mir-647, hsa-mir-658, hsa-mir-423, hsa-mir-642b, hsa-mir-3163, hsa-mir-624, hsa-mir-718, hsa-mir-100, hsa-mir-383, hsa-mir-598, hsa-mir-605, hsa-mir-381, hsa-mir-4306, hsa-mir-323b, hsa-mir-19a, hsa-mir-1297, hsa-mir-130a, hsa-mir-506, hsa-mir-7-3, hsa-mir-302b, hsa-mir-592,
hsa-mir-126, hsa-mir-602, hsa-mir-570, hsa-mir-490, hsa-mir-545, hsa-mir-519b, hsa-mir-577, hsa-mir-629, hsa-mir-633, hsa-mir-214, hsa-mir-330, hsa-mir-518c, hsa-mir-572, hsa-mir-31, hsa-mir-27b, hsa-mir-448, hsa-mir-382, hsa-mir-1246, hsa-mir-603, hsa-mir-933, hsa-mir-1275, hsa-mir-1322, hsa-mir-621, hsa-mir-582, hsa-mir-195,
hsa-mir-1296, hsa-mir-1249, hsa-mir-221, hsa-mir-532, hsa-mir-133b, hsa-mir-873, hsa-mir-151a, hsa-mir-378c, hsa-mir-654, hsa-mir-141, hsa-mir-557, hsa-mir-202, hsa-mir-365b, hsa-mir-374b, hsa-mir-320a, hsa-mir-1301, hsa-mir-433, hsa-mir-660, hsa-mir-25, hsa-mir-661, hsa-mir-1293, hsa-let-7d, hsa-mir-632, hsa-mir-767, hsa-mir-616,
hsa-mir-519c, hsa-mir-147b, hsa-mir-525, hsa-mir-500b, hsa-mir-1234, hsa-mir-192, hsa-mir-29c, hsa-mir-608, hsa-mir-614, hsa-mir-520e, hsa-mir-611, hsa-mir-766, hsa-mir-668, hsa-mir-520f, hsa-mir-640, hsa-mir-325, hsa-mir-7-2, hsa-mir-1245a, hsa-mir-422a, hsa-mir-495, hsa-mir-328, hsa-mir-200a, hsa-mir-744, hsa-mir-337, hsa-mir-212,
hsa-mir-147a, hsa-mir-373, hsa-mir-511, hsa-mir-384, hsa-mir-520b, hsa-mir-885, hsa-mir-2861, hsa-mir-33a, hsa-mir-935, hsa-mir-449b, hsa-mir-663a, hsa-mir-708, hsa-mir-1273c, hsa-mir-210, hsa-mir-1247, hsa-mir-1245b, hsa-mir-527, hsa-mir-137, hsa-mir-612, hsa-mir-627, hsa-mir-494, hsa-mir-30e, hsa-mir-376b, hsa-mir-652, hsa-mir-574,
hsa-mir-650, hsa-mir-520c, hsa-mir-378g, hsa-mir-571, hsa-mir-125b-1, hsa-mir-148a, hsa-mir-1260a, hsa-mir-4257, hsa-mir-122, hsa-mir-300, hsa-mir-1909, hsa-mir-589, hsa-mir-1181, hsa-mir-488, hsa-mir-617, hsa-mir-1227, hsa-mir-3196, hsa-mir-198, hsa-mir-1224, hsa-mir-567, hsa-mir-155, hsa-mir-425, hsa-mir-507, hsa-mir-519d, hsa-mir-518e,
hsa-mir-524, hsa-mir-34b, hsa-mir-93, hsa-mir-493, hsa-mir-874, hsa-mir-302f, hsa-mir-377, hsa-mir-510, hsa-mir-583, hsa-mir-635, hsa-mir-146b, hsa-mir-378h, hsa-mir-595, hsa-mir-523, hsa-mir-513b, hsa-mir-127, hsa-mir-501, hsa-mir-10b, hsa-mir-99b, hsa-mir-146a, hsa-mir-409, hsa-mir-432, hsa-mir-369, hsa-mir-193a, hsa-mir-378a,
hsa-mir-23a, hsa-mir-145, hsa-mir-21, hsa-mir-96, hsa-mir-18b, hsa-mir-615, hsa-mir-28, hsa-mir-492, hsa-mir-217, hsa-mir-504, hsa-mir-769, hsa-mir-1469, hsa-mir-638, hsa-mir-335, hsa-mir-522, hsa-mir-301a, hsa-mir-485, hsa-mir-944, hsa-mir-1290, hsa-mir-3148, hsa-mir-590, hsa-mir-365a, hsa-mir-224, hsa-mir-1229, hsa-mir-520d,
hsa-mir-378f, hsa-mir-216a, hsa-mir-184, hsa-mir-411, hsa-mir-497, hsa-let-7g, hsa-mir-520a, hsa-mir-106b, hsa-mir-637, hsa-mir-429, hsa-mir-544b, hsa-mir-1180, hsa-mir-26b, hsa-mir-326, hsa-mir-513c, hsa-mir-205, hsa-mir-455, hsa-mir-331, hsa-mir-1202, hsa-mir-342, hsa-mir-561, hsa-mir-222, hsa-mir-140, hsa-let-7b, hsa-mir-302e,
hsa-mir-200b, hsa-mir-1271, hsa-mir-208a, hsa-mir-208b, hsa-mir-1471, hsa-mir-144, hsa-mir-518b, hsa-mir-1256, hsa-mir-1299, hsa-mir-15b, hsa-mir-135b, hsa-mir-32, hsa-mir-148b, hsa-mir-196b, hsa-mir-552, hsa-mir-95, hsa-mir-186, hsa-mir-10a, hsa-mir-942, hsa-mir-1287, hsa-mir-182, hsa-mir-181d, hsa-mir-215, hsa-mir-548c, hsa-mir-630,
hsa-mir-646, hsa-mir-483, hsa-mir-199b, hsa-mir-362, hsa-mir-125a, hsa-mir-539, hsa-mir-185, hsa-mir-655, hsa-mir-211, hsa-mir-599, hsa-mir-3151, hsa-mir-551a, hsa-mir-610, hsa-mir-203a, hsa-mir-339, hsa-mir-340, hsa-mir-487a, hsa-mir-30d, hsa-mir-657, hsa-mir-30b, hsa-mir-1827, hsa-mir-206, hsa-let-7c, hsa-mir-450b, hsa-mir-487b,
hsa-mir-449a, hsa-mir-544a, hsa-mir-125b-2, hsa-mir-517c, hsa-mir-424, hsa-mir-503, hsa-mir-132, hsa-mir-200c, hsa-mir-449c, hsa-mir-1915, hsa-mir-648, hsa-mir-136, hsa-mir-489, hsa-mir-596, hsa-mir-29a, hsa-mir-451a, hsa-mir-662, hsa-mir-451b, hsa-mir-22, hsa-mir-526b, hsa-mir-575, hsa-mir-363, hsa-mir-183, hsa-mir-34c, hsa-mir-502,
hsa-mir-663b, hsa-mir-938, hsa-mir-675, hsa-mir-758, hsa-mir-636, hsa-mir-99a, hsa-mir-711, hsa-mir-642a, hsa-mir-1266, hsa-mir-622, hsa-mir-20a, hsa-mir-1183, hsa-mir-593, hsa-mir-378i, hsa-mir-569, hsa-mir-641, hsa-mir-150, hsa-mir-301b, hsa-mir-625, hsa-mir-187, hsa-mir-130b, hsa-mir-1207, hsa-mir-505, hsa-mir-584, hsa-mir-151b,
hsa-mir-1323, hsa-mir-765, hsa-mir-204, hsa-mir-760, hsa-mir-143, hsa-mir-361, hsa-mir-345, hsa-mir-659, hsa-mir-374a, hsa-mir-619, hsa-mir-30a, hsa-mir-216b, hsa-mir-2110, hsa-mir-20b, hsa-mir-34a, hsa-mir-134, hsa-mir-372, hsa-let-7e, hsa-mir-564, hsa-mir-296, hsa-mir-410, hsa-mir-498, hsa-mir-378b, hsa-mir-338, hsa-mir-518f,
hsa-mir-190b, hsa-mir-302c, hsa-mir-500a, hsa-mir-1236, hsa-mir-17, hsa-mir-23b, hsa-mir-671, hsa-mir-431, hsa-mir-223, hsa-mir-548b, hsa-mir-27a, hsa-mir-370, hsa-mir-367, hsa-mir-1231, hsa-mir-3940, hsa-mir-600, hsa-mir-2355, hsa-mir-18a, hsa-mir-517a, hsa-mir-181c, hsa-mir-375, hsa-mir-152, hsa-mir-499a, hsa-mir-323a, hsa-mir-379,
hsa-mir-371a, hsa-mir-1179, hsa-mir-302a, hsa-mir-106a, hsa-mir-922, hsa-mir-190a, hsa-mir-7-1, hsa-mir-1303, hsa-mir-1305, hsa-mir-499b, hsa-mir-298, hsa-mir-302d, hsa-mir-324, hsa-mir-484, hsa-mir-154, hsa-mir-542, hsa-let-7i, hsa-mir-520h, hsa-mir-1228, hsa-mir-33b, hsa-mir-628, hsa-mir-520g, hsa-mir-191, hsa-mir-92b, hsa-mir-297,
hsa-mir-421, hsa-mir-346, hsa-mir-98, hsa-mir-1286, hsa-mir-1258, hsa-mir-378e, hsa-mir-376c, hsa-mir-320e, hsa-mir-452, hsa-mir-508, hsa-mir-142, hsa-mir-601, hsa-mir-591, hsa-mir-193b, hsa-mir-491, hsa-mir-15a, hsa-mir-188, hsa-mir-519e, hsa-mir-197, hsa-mir-107, hsa-mir-149
